liminal alar domain of m2
Mus musculus, Enrichr library Allen Brain Atlas

Set type: genes expressed above or below the brain average in a brain structure
Resource: http://www.brain-map.org/

Up-regulated or higher (301):
C1ORF52, Ddc, Grpel2, Ednra, Plcxd3, Rhag, Art1, Slc43a1, Sema3f, Mill2, Catsperg2, Bnc2, Wnt3a, Spg7, Slc26a11, Tmem67, Klrd1, Itm2a, Adgrf3, Col4a6, Fam89a, Grem2, Apoc4, Tll1, Rnase11,
Lims2, Ubl4b, Usp18, Slc6a13, Foxd1, Nphs2, Gch1, Nek2, Haus4, Lgals2, Slc6a12, Nup42, Nt5c2, Pax5, ZNF35, Gata4, Abca9, Tmem129, Lrrc43, Comtd1, ZNF778, Edn1, Trim42, Rhoh, Itih2,
Anxa2, Lipm, Cfi, Rpe65, Rwdd4a, Fam180a, Chaf1b, Zfp36, Lrrc36, Dynlt5, Unc45b, Ctse, Adamts7, C7ORF31, Il24, Slc18a2, Bcas1, Mybph, Rasip1, Zcwpw1, Exd1, Slc38a11, Efcab9, Slc26a3, Ankrd44,
Lipt1, Fign, Rnase12, Ccl28, Crybb2, Cyth4, Gk5, Ly6g6d, Irx4, Abhd15, C10ORF82, Tmem240, Asl, Abca12, Zfp182, Tirap, Smpdl3b, Adgrg6, Hoxc9, Mmp10, Lrrc69, Commd1, Serpinh1, Nbr1, Plch1,
Pigl, Sema3d, Or6f1, Ggct, Awat2, Aqp8, CHST6, Styxl2, Col4a2, Kremen2, Rfesd, Pask, Icmt, Cd300c, Magee2, Ppp1r42, Mgat4c, Hipk4, Nr2e3, Irx2, Parp10, Gli2, C15ORF48, Invs, Pafah1b3,
Amn, Chat, Wdsub1, Cd3d, Nid2, Ebf3, Rps27l, Pcdhac1, Ugt1a1, En1, Pnma3, Slc6a20b, Upp1, Med1, Il2ra, Ackr5, Hk3, Pcdhb16, Fcgrt, Mro, Hycc2, Mmp8, C5ORF46, Or5i1, Stk33,
Dock5, Dpy19l4, Tmem154, Dcaf6, Slc16a3, KIAA1751, Dkk1, Cldn7, Angptl4, Prdm6, Wtip, Col1a1, Gata6, Dok2, Bmp2, Pth2r, Nid1, LTO1, Rgs9bp, C15ORF40, Lyg1, Hcrtr1, Cubn, C19ORF40, Abcb10,
Sycp1, C16ORF93, Vsig10l, Nt5e, Gdf2, Serpinb7, Wwp2, Il1rl1, Diaph3, C1ORF185, Kctd19, Pdss2, Myl9, Spint1, Mpl, Kcnmb2, Nhej1, Cxcr5, C16ORF70, Ube2l6, C1ORF189, Or13d1, Slc16a9, Clec11a, Nek3,
Mmp27, Gpc5, Lcp2, Rab34, Tifa, Spin4, Prkag3, Unc13c, Pcca, KIF4A, Efemp1, Slc47a1, Gnat2, CMTM2, Ftmt, Bfsp1, Cdc7, Hjv, Snx4, Nudt17, ZNF627, C1ORF111, Vtn, Nrl, Calcrl,
Eng, Tph2, Wrn, Spsb2, Cfl2, Gimap6, Stoml3, Myo1f, Slain2, Ccdc121, Ninl, Ninj2, Mad2l1bp, Ripor3, Cxcl2, Otud6a, Shbg, Hgf, C12ORF29, Rpp40, Pjvk, LOC102723899, Nxt2, Ca9, Gpr15,
Pign, Or51f2, Pcdha6, Pfn4, Slc6a4, Hspb3, Hp, Ap1m2, Mgp, Gpr141, Kel, Vsig2, Itgad, TRIM6-TRIM34, C11ORF94, Pros1, Mfng, Rtl4, Phex, Zfp711, Dmrtb1, Nemp2, Ahnak, Taar9, Agr3,
C10ORF11, Slc13a1, Ibsp, Clcnkb, Or51d1, Atp13a5, Cd209b, Aebp1, Cd36, Spic, C16ORF78, Vgll1, Myo15a, Scgb3a2, Arsi, Pcnp, Pop7, Cdhr4, Mrc2, Hsf5, Zfp580, Ly6g5c, Cd83, Adam20, Npff,
Cnot6

Down-regulated or lower (300):
Abhd12b, Abhd2, Acap2, Acer1, Acmsd, Acvr1, Acvr1c, Adamts18, Adamts6, Adgrf5, Adgrg4, Adh7, Adora1, Agfg2, Aif1l, Akap13, Aknad1, Alkbh1, Alpk2, Als2, Ambra1, Ap1ar, Apex2, Apom, Aqp1,
Arf6, Arhgap10, Arpc5, Art4, Aup1, Azin1, Bag4, Batf2, Birc5, Blvrb, Bsx, Btaf1, Btg1, C11ORF70, C14ORF180, C16ORF91, C19ORF57, C1ORF74, C9ORF85, Cass4, Ccdc122, Ccdc127, Ccdc38, Ccdc85a, Ccdc86,
Cd4, Cdc14a, Cdc20, Cdkn2aip, Cetn2, Cftr, Chmp2b, CLCA4, Clec10a, Cln6, Cmpk1, Ccr4, Col4a4, Col6a6, Copz1, Coq8a, Cpne2, Cryba4, Ctnnd2, Cxcr1, Cyp2u1, Ddah2, Dennd1a, Dgkg, Dhrs7,
Hrh2, Dmbt1, Dnaaf19, Dnaaf5, Dnajc14, Dnajc16, Dnajc3, Dydc1, Dzip1l, E2f7, Eaf2, Eefsec, Efna5, Eif2ak1, Eif6, Elovl7, Eps8l1, Etfdh, Eya4, Fam117a, Fam162b, Fam53a, Fance, Fcgbp, Foxg1,
Foxk1, Foxl1, Foxs1, Frem1, Fyb2, Gadl1, Galnt7, Gc, Gba2, Gcnt1, Glo1, Gpatch3, Gpr152, Gpr61, Gpr62, Gtf3c5, Hand1, Hbp1, Hdac9, Hebp2, Hes1, Hey1, Hivep3, Hmgxb3, Homer3,
Hoxb3, Hoxd13, Hrh1, Igf1, Il18bp, Il34, Il36a, Il6, Il6ra, Inhbe, Inmt, INS, Iqce, ISY1-RAB43, Kat14, Kcnmb4, Kcnq5, Kctd20, Kctd6, Kif26a, Klhl15, Krt20, Krtcap2, Lcor, Lenep,
Lmo7, LOC100129924, LOC100130301, Mageb1, Manbal, Marco, Matn2, Mcm4, Mcts1, Mdfi, Med12, Mfrp, Mgat4a, Mier2, Mlana, Mnx1, Morn3, Mphosph10, Mreg, Mrgprx3-ps, Mrps23, Msh4, MZT2A, Nab1, Nab2,
Nans, Ncoa2, Neurl4, Nfia, Nmt2, Nol3, Notum, Noxo1, Nr2c2ap, Nrg4, Nuak1, Nucb2, Nudt7, Nuf2, Obscn, Ociad2, OR1S1, Or9q1, Osm, Otol1, Otulinl, P2ry6, Paics, Parvg, Pcdh8,
Pcdh9, Pcgf6, Pcif1, Pcsk5, Pecr, Per1, Pggt1b, Phf21b, Phf5a, Phf8, Pip5k1b, Pkn2, Pkp1, Pla2g2f, Plscr4, Plxna2, Poc1a, Polr3e, Pot1a, Ppdpf, Ppfia2, Prkab1, Prlhr, Prr14, Psmd8,
Ptdss2, Ptger4, Ptgs2, Pyroxd2, Qtgal, Rabgap1l, Rad18, Rala, Rasgef1c, Raver2, Rbfox1, Rbmx2, Rdh5, Retreg1, Rpl18a, Rtl3, Rtn4rl1, Sema3g, Septin1, Sgip1, Shpk, Skap2, Slc10a1, Rfc1, Slc1a5,
Slc3a2, Slfnl1, Son, Srbd1, Stag2, Stk10, Stk3, Strc, Syk, Taf12, TAS2R41, Tbx6, Tctn2, Tex261, Themis, Thnsl2, Thyn1, Tiam1, Tiam2, Tipin, Tmem168, Tmem247, Tmem9b, Tmtc1, Tomm6,
Trim24, Trpm5, Tssk4, Ttl, Tusc2, Twf2, Uba7, Ubxn6, Ucp2, Usp16, Usp3, Utp25, Wdr43, Wdr76, Wnt3, Wnt7b, Yap1, Ythdc1, Zbed3, Zfp148, Zfp385b, Zmynd15, ZNF208, ZNF383, Zp3
